Organism: Homo sapiens
Source: Harmonizome dataset GO Biological Process Annotations 2015
Set type: biological process

Genes (9):
KDELR3, ANKRD13C, GPAA1, GRIK5, PDIA3, KDELR1, OS9, KDELR2, PDIA2

Set: protein retention in er lumen
The retention in the endoplasmic reticulum (ER) lumen of soluble resident proteins. Sorting receptors retrieve proteins with ER localization signals, such as KDEL and HDEL sequences or some transmembrane domains, that have escaped to the cis-Golgi network and return them to the ER. Abnormally folded proteins and unassembled subunits are also selectively retained in the ER. (Gene Ontology, GO_0006621)
Link: http://amigo.geneontology.org/amigo/term/GO:0006621
